# NUBP2

Organism: Homo sapiens
Source: miEAA, NPInter mature

microRNAs (3):
hsa-miR-139-3p, hsa-miR-582-3p, hsa-miR-935
